all-trans retinoic acid 18-hydroxylase activity (GO:0062183)
Homo sapiens, miEAA, GO Annotations indirect mature

microRNAs (2):
- hsa-miR-335-5p
- hsa-miR-132-3p
